gastro-intestinal system smooth muscle contraction
Homo sapiens, Harmonizome dataset GO Biological Process Annotations 2025

A process in which force is generated within smooth muscle tissue, resulting in a change in muscle geometry. This process occurs in the gastro-intestinal system. Force generation involves a chemo-mechanical energy conversion step that is carried out by the actin/myosin complex activity, which generates force through ATP hydrolysis. The gastro-intestinal system generally refers to the digestive structures stretching from the mouth to anus, but does not include the accessory glandular organs (liver, pancreas and biliary tract). (Gene Ontology, GO_0014831)

Link: http://amigo.geneontology.org/amigo/term/GO:0014831
Set type: biological process
Association: gene-biological process associations from curated gene annotations
Measurement: association by literature curation

Genes (5):
SULF2 PTGER3 HTR2B HTR1D SULF1
